Organism: Drosophila melanogaster
Source: Alliance of Genome Resources disease annotations
Further genes annotated only to more specific terms: 4828
Evidence codes: IEA electronic annotation

Associated genes (79):
- AcCoAS (Acetyl Coenzyme A synthase): marker via orthology, IEA based on ACSS2 (Hsa)
- Acsl (Acyl-CoA synthetase long-chain): marker via orthology, IEA based on Acsl3 (Rno), Acsl4 (Rno)
- AdoR (Adenosine receptor): implicated via orthology, IEA based on Adora1 (Rno)
- amon (amontillado): marker via orthology, IEA based on Pcsk2 (Rno)
- AstC-R2 (Allatostatin C receptor 2): marker via orthology, IEA based on Oprm1 (Rno)
- CaMKII (Calcium/calmodulin-dependent protein kinase II): marker via orthology, IEA based on Camk2a (Rno)
- Cdk5 (Cyclin-dependent kinase 5): implicated via orthology, IEA based on Cdk5 (Rno)
- CG31704 (uncharacterized protein): marker via orthology, IEA based on Spink1 (Rno)
- CG31832 (uncharacterized protein): marker via orthology, IEA based on Fgg (Rno)
- CG32374 (uncharacterized protein): implicated via orthology, IEA based on Klk1 (Rno)
- CG33177 (uncharacterized protein): marker via orthology, IEA based on Ptges (Rno)
- CG33178 (uncharacterized protein): marker via orthology, IEA based on Ptges (Rno)
- CG34355 (uncharacterized protein): implicated via orthology, IEA based on THBD (Hsa)
- CG3961 (uncharacterized protein): marker via orthology, IEA based on Acsl6 (Rno)
- CG43366 (uncharacterized protein): implicated via orthology, IEA based on SERPINF1 (Hsa)
- CG7497 (uncharacterized protein): implicated via orthology, IEA based on Ptger4 (Rno)
- Cyp6a13 (Cytochrome P450 6a13): marker via orthology, IEA based on CYP3A4 (Hsa), Cyp3a23-3a1 (Rno)
- Cyp6a14 (Cytochrome P450 6a14): marker via orthology, IEA based on CYP3A4 (Hsa), Cyp3a23-3a1 (Rno)
- Cyp6a16 (Cytochrome P450 6a16): marker via orthology, IEA based on CYP3A4 (Hsa), Cyp3a23-3a1 (Rno)
- Cyp6a17 (Cytochrome P450 6a17): marker via orthology, IEA based on CYP3A4 (Hsa), Cyp3a23-3a1 (Rno)
- Cyp6a18 (Cytochrome P450 6a18): marker via orthology, IEA based on CYP3A4 (Hsa), Cyp3a23-3a1 (Rno)
- Cyp6a19 (Cytochrome P450 6a19): marker via orthology, IEA based on CYP3A4 (Hsa), Cyp3a23-3a1 (Rno)
- Cyp6a20 (Cytochrome P450 6a20): marker via orthology, IEA based on CYP3A4 (Hsa), Cyp3a23-3a1 (Rno)
- Cyp6a21 (Cytochrome P450 6a21): marker via orthology, IEA based on Cyp3a23-3a1 (Rno)
- Cyp6a22 (Cytochrome P450 6a22): marker via orthology, IEA based on Cyp3a23-3a1 (Rno)
- Cyp6a23 (Cytochrome P450 6a23): marker via orthology, IEA based on CYP3A4 (Hsa), Cyp3a23-3a1 (Rno)
- Cyp6a8 (Cytochrome P450 6a8): marker via orthology, IEA based on CYP3A4 (Hsa), Cyp3a23-3a1 (Rno)
- Cyp6a9 (Cytochrome P450 6a9): marker via orthology, IEA based on CYP3A4 (Hsa), Cyp3a23-3a1 (Rno)
- Cyp6d2 (Cytochrome P450 6d2): marker via orthology, IEA based on CYP3A4 (Hsa)
- Cyp6d4 (Cytochrome P450 6d4): marker via orthology, IEA based on CYP3A4 (Hsa), Cyp3a23-3a1 (Rno)
- Cyp6d5 (Cytochrome P450 6d5): marker via orthology, IEA based on CYP3A4 (Hsa), Cyp3a23-3a1 (Rno)
- Cyp6g1 (Cytochrome P450 6g1): marker via orthology, IEA based on CYP3A4 (Hsa), Cyp3a23-3a1 (Rno)
- Cyp6g2 (Cytochrome P450 6g2): marker via orthology, IEA based on CYP3A4 (Hsa), Cyp3a23-3a1 (Rno)
- Cyp6v1 (Cytochrome P450 6v1): marker via orthology, IEA based on CYP3A4 (Hsa)
- Cyp6w1 (Cytochrome P450 6w1): marker via orthology, IEA based on CYP3A4 (Hsa), Cyp3a23-3a1 (Rno)
- Cyp9b1 (Cytochrome P450 9b1): marker via orthology, IEA based on CYP3A4 (Hsa), Cyp3a23-3a1 (Rno)
- Cyp9b2 (Cytochrome P450 9b2): marker via orthology, IEA based on CYP3A4 (Hsa), Cyp3a23-3a1 (Rno)
- Cyp9c1 (Cytochrome P450 9c1): marker via orthology, IEA based on CYP3A4 (Hsa), Cyp3a23-3a1 (Rno)
- Cyp9f2 (Cytochrome P450 9f2): marker via orthology, IEA based on CYP3A4 (Hsa), Cyp3a23-3a1 (Rno)
- Cyp9f3 (Cytochrome P450 9f3): marker via orthology, IEA based on CYP3A4 (Hsa), Cyp3a23-3a1 (Rno)
- Cyp9h1 (Cytochrome P450 9h1): marker via orthology, IEA based on CYP3A4 (Hsa), Cyp3a23-3a1 (Rno)
- Egfr (Epidermal growth factor receptor): implicated via orthology, IEA based on Egfr (Rno)
- ey (eyeless): implicated via orthology, IEA based on vab-3 (Cel)
- Hml (Hemolectin): marker via orthology, IEA based on Muc2 (Rno)
- Hr96 (Hormone receptor-like in 96): implicated via orthology, IEA based on VDR (Hsa)
- knk (knickkopf): implicated via orthology, IEA based on THBD (Hsa)
- Mcr (Macroglobulin complement-related): marker via orthology, IEA based on A2m (Rno)
- Mgstl (Microsomal glutathione S-transferase-like): marker via orthology, IEA based on Ptges (Rno)
- mTor (mechanistic Target of rapamycin): implicated via orthology, IEA based on Mtor (Rno)
- nan (nanchung): marker via orthology, IEA based on Trpv1 (Rno)
- nec (necrotic): implicated via orthology, IEA based on SERPINC1 (Hsa)
- Ork1 (Open rectifier K[+] channel 1): marker via orthology, IEA based on Kcnk2 (Rno)
- Pde11 (Phosphodiesterase 11): implicated via orthology, IEA based on Pde5a (Rno)
- Pvf1 (PDGF- and VEGF-related factor 1): marker via orthology, IEA based on PDGFB (Hsa)
- Sdc (Syndecan): implicated via orthology, IEA based on SDC1 (Hsa), Sdc1 (Rno)
- slbo (slow border cells): marker via orthology, IEA based on CEBPB (Hsa)
- Spn27A (Serpin 27A): implicated via orthology, IEA based on SERPINC1 (Hsa), SERPING1 (Hsa)
- Spn28B (Serpin 28B): implicated via orthology, IEA based on SERPINC1 (Hsa)
- Spn28Da (Serpin 28Da): implicated via orthology, IEA based on SERPINC1 (Hsa)
- Spn28Db (Serpin 28Db): implicated via orthology, IEA based on SERPINC1 (Hsa)
- Spn28F (Serpin 28F): implicated via orthology, IEA based on SERPINC1 (Hsa)
- Spn31A (Serpin 31A): implicated via orthology, IEA based on SERPINC1 (Hsa)
- Spn38F (Serpin 38F): implicated via orthology, IEA based on SERPINC1 (Hsa)
- Spn42Dd (Serpin 42Dd): implicated via orthology, IEA based on SERPINC1 (Hsa)
- Spn43Aa (Serpin 43Aa): implicated via orthology, IEA based on SERPINC1 (Hsa)
- Spn47C (Serpin 47C): implicated via orthology, IEA based on SERPINC1 (Hsa)
- Spn53F (Serpin 53F): implicated via orthology, IEA based on SERPINC1 (Hsa)
- Spn85F (Serpin 85F): implicated via orthology, IEA based on SERPINF1 (Hsa)
- Spn88Ea (Serpin 88Ea): implicated via orthology, IEA based on SERPINC1 (Hsa) | marker via orthology, IEA based on Serpinc1 (Rno)
- Spn88Eb (Serpin 88Eb): implicated via orthology, IEA based on SERPINC1 (Hsa) | marker via orthology, IEA based on Serpinc1 (Rno)
- spo (spook): marker via orthology, IEA based on Cyp1a1 (Rno)
- spok (spookier): marker via orthology, IEA based on Cyp1a1 (Rno)
- Tehao (tehao): marker via orthology, IEA based on TLR2 (Hsa) | implicated via orthology, IEA based on Tlr2 (Rno), Tlr6 (Rno)
- TFAM (mitochondrial transcription factor A): implicated via orthology, IEA based on Tfam (Rno)
- TkR99D (Tachykinin-like receptor at 99D): implicated via orthology, IEA based on Tacr1 (Rno) | marker via orthology, IEA based on Tacr3 (Rno)
- Tl (Toll): marker via orthology, IEA based on TLR2 (Hsa) | implicated via orthology, IEA based on Tlr2 (Rno), Tlr6 (Rno)
- Toll-9 (Toll-9): marker via orthology, IEA based on TLR2 (Hsa) | implicated via orthology, IEA based on Tlr2 (Rno), Tlr6 (Rno)
- toy (twin of eyeless): implicated via orthology, IEA based on vab-3 (Cel)
- Wnt2 (Wnt oncogene analog 2): implicated via orthology, IEA based on WNT4 (Hsa)

Disease: disease of anatomical entity
A disease that manifests in a defined anatomical structure.
Identifier: DOID:7
Parent terms: is a disease
Child terms with annotated genes: thoracic disease (1587); cardiovascular system disease (1612); reproductive system disease (797); integumentary system disease (905); musculoskeletal system disease (1817); endocrine system disease (1763); immune system disease (1030); hematopoietic system disease (662); gastrointestinal system disease (1618); nervous system disease (3922); Skin and Connective Tissue Diseases (1575); Immune & Inflammatory Diseases (1241); Hemic and Lymphatic Diseases (825); Urogenital Diseases (1451)
